# pten dependent cell cycle arrest and apoptosis

Organism: Homo sapiens
Source: Harmonizome dataset Biocarta Pathways
Set type: pathway
Association: protein-pathway associations from curated pathways
Measurement: association by literature curation

Genes (15):
- BCAR1 (BCAR1 scaffold protein, Cas family member)
- PDK2 (pyruvate dehydrogenase kinase 2)
- ITGB1 (integrin subunit beta 1)
- SOS1 (SOS Ras/Rac guanine nucleotide exchange factor 1)
- PIK3R1 (phosphoinositide-3-kinase regulatory subunit 1)
- PTK2 (protein tyrosine kinase 2)
- ILK (integrin linked kinase)
- AKT1 (AKT serine/threonine kinase 1)
- PTEN (phosphatase and tensin homolog)
- FASLG (Fas ligand)
- FOXO3 (forkhead box O3)
- GRB2 (growth factor receptor bound protein 2)
- CDKN1B (cyclin dependent kinase inhibitor 1B)
- SHC1 (SHC adaptor protein 1)
- PIK3CA (phosphatidylinositol-4,5-bisphosphate 3-kinase catalytic subunit alpha)

Link: http://cgap.nci.nih.gov/Pathways/BioCarta/h_ptenPathway
